# xanthomatosis

Organism: Danio rerio
Source: Alliance of Genome Resources disease annotations
Evidence codes: IEA electronic annotation

A lipid storage disease that is characterized by the desposition of yellowish cholesterol-rich material in tendons or other body parts.

Associated genes (2):
- ldlra (low density lipoprotein receptor a): implicated via orthology, IEA based on Ldlr (Rno)
- ldlrb (low density lipoprotein receptor b): implicated via orthology, IEA based on Ldlr (Rno)

Identifier: DOID:3345
Synonyms: xanthelasmatosis; Xanthoma; xanthomas; xanthomatoses
Parent terms: is a lipid metabolism disorder; is a lipid storage disease
